Set: phosphoprotein binding
Species: Homo sapiens
Database: Harmonizome dataset GO Molecular Function Annotations 2015
Description: Interacting selectively and non-covalently with a phosphorylated protein. (Gene Ontology, GO_0051219)
Link: http://amigo.geneontology.org/amigo/term/GO:0051219
Set type: molecular function

Genes (49):
NEDD4 SAG GRB2 TRPV1 APTX CBLB GPRIN1 FKBP4 YWHAB FGR YWHAE ZAP70 MS4A2 PIN1 CRK ARR3 PRKCSH SNCA CBX4 LYN CBL SRC CSNK1G2 MID2 PHF6
SAMSN1 LDLRAP1 CSNK1D MTOR MID1 BTRC PAFAH1B1 PTPN6 MAPK3 TBK1 PTPN3 TBL2 RRAGA THRAP3 PTPN5 RB1 SFN MAPK1 DPYSL3 IGF2R TOX3 CBLC DPYS PKD2
